Disease: Myocardial Stunning
Species: Homo sapiens
Database: Comparative Toxicogenomics Database
Identifier: MESH:D017682

Marker or mechanism genes (4):
- ATP2A2 (ATPase sarcoplasmic/endoplasmic reticulum Ca2+ transporting 2): PMID 16317512
- PLN (phospholamban): PMID 16317512
- TNF (tumor necrosis factor): PMID 11927517
- NOS2 (nitric oxide synthase 2): PMID 11927517
